Organism: Homo sapiens
Source: Harmonizome dataset CCLE Cell Line Gene Expression Profiles
Set type: cell line
Association: gene-cell line associations by differential expression of gene across cell lines
Measurement: gene expression by microarray

High expression (722):
INSL4 FXYD4 SYT13 LOC400794 DPM3 MINDY1 FNDC4 CCN3 RPS21 CCNP TEX47 CABLES2 OSBPL2 PPARGC1A CALR3 RORC LRRC52 CACNB2 HSPA12B ACMSD SCAMP3 ACP2 ADRM1 SDHC UQCRC2
PRADC1 AFTPH H2BW2 IDH3A C5orf47 SUCLG1 PRCP ECM1 TMEM116 OTOR ZNF57 LTAP1 AFAP1-AS1 KRTCAP2 NDUFS1 SNAPC5 AUP1 NDUFB10 BOLA3 UBE2Q1 LOC100505870 JTB MPDU1 COQ9 GPC5
CGREF1 LDHD MTARC2 CPS1 MRPL35 TMEM147 ATP5MC3 GPR108 P2RY6 CD163L1 ATP5F1B LY96 CYCS GFM2 BCKDK ODAD3 MMACHC WNT1 LOC284294 MCF2 KCNU1 CAPN14 UQCRB TTC13 LYSMD1
COA3 ARHGEF38 YIPF2 FTO MCOLN1 CTSL ZDHHC24 TRIM78P ACSS3 MINDY3 UQCRC1 HAX1 BOLA1 MDH1 NDRG2 NNT PRRG2 SLC39A1 SDF2L1 DECR1 CIAO2A CPS1-IT1 DDIT4L LOC145837 SRGAP3-AS2
LINC00323 PVALB CYP11A1 LOC100505985 LGSN SYT9 WNT10B IBTK GGCX SCGB2A2 PHYH SSR1 YIPF3 SLC16A7 ATP5F1D MAPK4 FLJ31356 LOC100129917 RAB1A URB1 ODR4 SERPINI1 TARS2 BAG1 NAGPA
GOT1 C3orf18 C15orf61 MPC1 SPIRE1 HYAL1 CATSPERB RILP TMEM208 RETSAT RNF14 RNF167 TIMM17A KRT83 CAPN13 COX6B1 CAPN9 SLC35B2 PSG9 CDKL2 NOSTRIN MRPL34 PRRC1 SELENOP HPYR1
ATP8A1 UQCRQ PTCH2 ARNT2 PMM2 TANGO2 HIGD1A DEFB118 SIL1 CCNJL RABAC1 TMED3 GFPT1 LRRC73 UBE2B HCP5 ARL1 RNASE4 ANG KRTCAP3 CCPG1 EMC7 PLA2G12A SYNE4 TMEM184C
HABP2 COX4I1 PIP NDUFS2 PAX5 FGL1 SLC50A1 CASP9 LGALSL COQ3 BTBD9 MUC13 HLA-F LRTOMT DHCR7 CYP27B1 HTATIP2 SHANK1 GALK2 MMUT C1orf56 HCN3 LOC100506125 COX5A LOC100505938
ALG8 MPV17L MCRIP2 RNF103 ENSA UQCR11 MROH2A CLEC4GP1 MRPL15 GOLT1A MRPS21 ZFP3 GRK4 SLC35F6 HSD17B8 TMED7 CACNB4 LOC728613 PTRHD1 CCDC149 C2CD4A DDT SLC49A3 HSPA4L FAHD1
FLAD1 UNC45A UQCR10 LARP4 CTNND2 CERS2 FDPS TM9SF1 SLC25A39 CIART HTR3C DNAJC3 OR7A5 SUCLA2 DNAJA3 SNX27 HACL2 SFMBT2 SCOC CDIPT BPNT2 SFTPC TMC4 FLVCR2 ARIH1
LINC00458 NUDT22 HLA-J MRPL53 GABARAPL3 AACS WIPF3 CHCHD10 LOC100507670 NDUFA9 MCEE CGA CLPTM1 GFAP ECEL1 PDIA6 TMEM277P AGR2 GNPTG NUCB2 ZBTB7B VPS72 METRN AGT USP36
LTB4R2 PDHA1 OXNAD1 MICOS10 C8G BACE2 DNAAF1 IL5 RASD1 AZGP1 ADAM15 SRRM3 LYPD4 DCDC2B COX10 ARMH4 LOC100129935 ARV1 CLPB GOT2 SEC23B TCP11L2 AP5M1 SLC25A11 RAB10
PSMB8 AKR7A3 TADA2B HYKK CBLL2 ADGRF4 TMED9 MS4A5 DHRS7B CALCA CREB3L4 MLX IDI1 SLC1A2 PGAP6 TMEM70 KLHDC7A FH OSBPL1A C20orf202 SLC19A4P NDUFV1 FAM184B LINC01554 HSP90B1
RUSF1 DNER GFER UGT2B15 YIF1A GUF1 TSPAN3 ATP1A3 SULT1C2 TMEM9B SAT2 COX14 DSCAM-AS1 DPAGT1 GABRA5 SCGB1D2 FGA PIP5K1A LOC100652770 LINC00028 PDXDC1 GHITM HORMAD1 ATP6V0C ITFG1
NIPAL2 TMEM86A RBBP8NL PAFAH2 PVT1 PTP4A1 NPR3 HLA-G COPA SERHL2 CBLIF FGB HTR4 NDUFC2 OVGP1 FSTL4 GLRA3 CRCT1 ACADL DCPS NOS1 C6orf136 HTN3 HDDC3 DLAT
RAB3A TTC39A CYC1 HAGHL PRR32 IL13 HAR1A NUDT12 CDR2 ZNF165 LARP1B NDUFS8 FSIP1 ESRRB RAB2A ATP5MC1 AKAP19 ZSCAN12P1 PPP1R37 IMMT ATG4D TTC39C SRPRB LAMA5 TBC1D30
OR6W1P PDE8A CLN3 TRIM27 ST7-AS2 ACADS MRPL9 POLR3E NDUFS7 SLC43A1 ACADVL GRIN3B ESRRA NDUFB9 TSG101 ATP1B1 MRPL41 ITIH2 GPS2 TMEM214 MVK EIF3K PDIA3 CA13 FAM81A
LOC100506860 LGR4 CREB3L1 FGG MICA GPR37 DHRS7 LOC100505666 TNRC6C SPATA18 LMBRD1 WDR38 NCSTN TAS2R40 CRYM SCN1B CXCL17 SIAH1 CCL17 PFKFB2 CEACAM7 PRSS37 FOSL2 BLTP2 ABCG5
CEACAM4 LOC100506122 PCDHB1 TMEM161B SAMD12 CRISP2 ADRA2A FEM1B VWA8 RDH13 DRP2 PDPK1 H2AP HMOX2 ZSCAN23 WIPI1 TP53INP2 SCD MRPS30 LNPEP HSPA5 TF SLC5A10 NR4A2 NDUFAF7
COX7C MTFMT MYDGF FA2H ELAPOR1 SCO2 NDUFB1 TPO ZNF527 SLF1 CPD GJB4 ARNT LINC00319 TMEM95 ETFA NKX2-3 MIA3 FFAR2 ZNF480 AIRE CCK CFAP96 GOLPH3L F7
TBX6 OAZ3 COMTD1 EMC4 APOO ACADM SHCBP1L TFF1 FKBP6 HADHB USHBP1 ACO2 JADE1 CCDC63 RASSF10 BAIAP3 SPON2 OGDHL GPI CD320 SPRING1 SEL1L QDPR SH3YL1 MDS2
TM9SF2 CEACAM5 HTR2A C20orf141 NFS1 FASTKD1 OTUD7B ARHGEF15 STARD5 GCNT3 THAP4 EARS2 PSMD4 ATRAID SRP72 APRT SLC35B1 CTSF ASB16 SLC39A8 KCNIP3 PCDHGA1 UBA5 ATPSCKMT CELA2A
NEU1 NDUFA3 ECI1 CALCB ALG12 CRB3 AIFM1 YIF1B PKIB TMEM186 ALDH1B1 SCGB2A1 ZSCAN12 DLGAP3 ECSIT CACNA1D NOL10 PFKM OVOL1 GLYAT MAGEA8 AOC4P MRPS34 SDR16C5 ENTREP3
CCDC121 CNPY2 UGP2 SMOC1 STN1 POM121L2 GCFC2 TRAV16 LOC339666 ITIH6 LPO NDUFS3 LINC02912 ARX LHFPL5 ACAT1 ATP5PO MRPS5 MYLK3 SLC39A7 SAMM50 PREB FLVCR1-DT COQ8B NIPA2
SORBS2 DEPDC5 EVA1C RNASEH2C SLC25A18 MTFR1 REEP5 NR4A3 PARM1 CIAPIN1 ATP6V0B UBXN10 COA6 CANX RND1 PGCKA1 TTR MUC5B ZNF852 CARD6 DLST TMC5 HSPA9 ABCC4 PSG4
TSGA13 SPINK13 USO1 FTHL17 IL36A DKKL1 APOF TTC9B DLD IL1R2 UQCC6 SYPL2 FKBP10 P2RX2 CCDC160 LOC100130987 LGALS8-AS1 NDUFAB1 SLC4A4 NXPH4 MORN5 KCNC2 PIM3 ABCC8 VWDE
IQCF2 URB1-DT AMHR2 TRAV30 KCNK15 ALDH1L2 ATP5PF CYB5D2 NECAB3 IGSF5 SPTSSA TFAP2D RAB17 ZNF552 NADK2 PALMD NEURL2 LCMT1 RFX6 DIO1 CPEB3 CABP5 PADI1 COX6C SDR42E1
CAMK2A TRAP1 HMGCS2 KIAA0513 SETDB1 RAB26 TMEM61 LMAN1 CPE NDFIP1 PHEX KLK4 PCDHA2 DNPH1 TMEM167A ATP8B2 CHPT1 CNFN LINC00226 HSD3B7 HAGH BABAM2 SNAPIN CFAP65 MORN2
SLC19A2 FGF21 MGAT5B DCTN5 PRKAA2 SDHB PGP VPS54 LAMB1 NSMF TC2N JMJD8 FSHB PACSIN2 LOC100505716 MANBA MARCHF8 VPS52 SPATA12 EOMES MTUS1 SLC22A12

Low expression (447):
TBPL1, ARL6IP6, PPIL4, MECP2, RAB11FIP2, PSMB1, NRG3, ISY1, BUD13, ADH5, CYS1, TAB2, ZBTB2, STK38, YEATS2, ZNF280C, HSF2, CERS5, IRF2, PANK2, ATG5, HDAC2, GRIA2, FRS3, CNTRL,
TIPE1, KATNA1, UBXN7, CSNK1E, WTAP, FRMD8, TRIT1, PAK2, SMNDC1, NECAP2, CDK19, E2F3, MOSPD2, MCM9, MTA1, TRIP12, SCAF8, UBXN1, MITD1, GTF2H5, NUP214, CUL3, RBMX2, SNRNP40, CASP3,
CCDC28A, HNRNPH3, PHF13, ODF2, IFT122, COPS7B, WDFY1, DDX50, ZNF346, MRNIP, HOOK3, FAM76B, ZBED1, ZBTB24, IGF2BP2-AS1, MBD4, VTA1, ADO, ZIC4, TBP, WDR19, SP3, RTF1, LOC646214, NCBP2,
KIAA2013, SNIP1, CLASP1, KDM1A, ACTR3, ARID1B, DPF2, GOPC, MAML1, CZIB, SRGAP2, TMEM181, REV3L, NHEJ1, PUM1, MYO9B, NASP, U2AF1, PHF2, CEP164, PAPSS1, SAMTOR, B4GALT5, TIPRL, USP24,
BCLAF1, FBXO5, TMEM41A, ASB6, ZNHIT6, RCC2, C8orf58, TEX12, ZBTB1, CSRNP2, TIAL1, UBQLN2, PPP1R12A, MED27, REV1, OXSR1, C10orf88, BRD9, ASB1, TTF1, MAP3K4, SPECC1L, PRRC2B, PABPC1L, LRRC42,
ZRANB1, RELA, ARHGEF2, ACD, MAP7D1, RLIM, DCAKD, OTUD5, FAM120C, SF1, CCNL1, BCL2A1, KPNA5, USP9Y, PRPF38A, BRD3, RAB8A, DYNLT1, CXorf38, SAMD8, ENOX2, NUP153, RNF38, NUP43, INPP5E,
RABGAP1, GATAD1, GNL3L, SH2B3, U2SURP, XRCC5, UPF3B, DHX36, VMA21, RLF, RNF24, TDP1, SAP30BP, TSTD2, STRIP1, SEC14L1, CHST14, C1orf52, SLC66A2, CBL, RIT1, MAPKBP1, SRSF11, POLR3GL, BICD1,
JPT1, ELF4, ZNRF1, SUPT20H, S100PBP, HMGB2, VBP1, TULP4, DNAJC14, CDK2, RBM10, ING5, FAAP100, CAMK2G, TRMT112, RSBN1, PIK3CA, SMURF2, GNAI2, MORC3, DCLRE1B, AGFG1, CPA2, YTHDC1, ILKAP,
RILPL2, DAW1, GRIPAP1, TRDMT1, FOXO3, CCHCR1, LRCH3, NAB1, RASA2, HDGFL2, DRD1, MFF, RAD54L, CCDC137, PSMA4, ATP11C, MED14, RBM15B, CCDC14, LOC100505784, STK4, MGME1, NPHP3, NKAPD1, ADISSP,
FGD5-AS1, TSPYL4, TSC22D2, CCP110, MTCL2, ALYREF, LSM6, PCNX4, CARHSP1, JOSD1, TMEM35B, ARHGAP19, HAUS8, TMEM39B, MTMR1, HECA, KDM5A, SHFL, CTDSPL2, DZIP3, SIN3A, HS3ST3B1, FXR1, DDX5, NISCH,
ADPRS, PSIP1, XRN1, TECPR2, HINFP, AGO1, SEPTIN7, MBL2, PPP1R2, ZMYM4, RNF20, NAA40, POFUT1, B3GALT6, MAFF, GTF3C5, PNRC2, STK25, ASMTL, KCNV2, KRABD4, PEF1, XRN2, LINC02880, WDR5,
RAB8B, CDC40, BTN2A1, AIRIM, MLLT6, COMMD2, KDM5C, ZUP1, TAF1A, UBA6, NCK1, PRR3, HDGF, SNX5, TBL1XR1, PDCD2, PPIH, ASTE1, DMAP1, AMMECR1L, CREB1, YY1AP1, ANP32B, FLNB, WBP4,
FAM120B, MGC34800, MED30, TBC1D1, PIAS3, CEP250, RNF217-AS1, TTYH3, KHDRBS1, AP1S2, BRPF1, TOR1A, WASF2, ZBTB34, SSB, GPX4, ZNF202, MRPL18, FBXO30, INPP4A, RBM3, ZNF789, ATG16L1, THYN1, GLMN,
MEN1, NFYB, CNN2, TMA16, TUBA1B, USP20, DCAF6, RBMXL1, USP13, HACE1, CSK, PLEKHA2, KATNIP, ARHGDIA, LINC00339, CENPC, DEK, BTBD2, FRA10AC1, TFE3, KIAA0930, SMC4, DDX31, CDK5RAP2, CDC20,
LIMK2, AKAP17A, HNRNPK, ZBTB44, ADD3, C18orf54, ZMIZ1, PGBD3, CARD8, PLEKHG2, LINC00619, MTHFD1L, DYRK2, ERMARD, KIF2A, EIF4A2, DMGDH, BEST4, MED17, PRPF38B, ARL13B, SRRM1, MEX3D, IFT52, CLDND1,
ZSCAN30, PGS1, TMEM43, ITGB3, AKIRIN2, BBS7, MYH15, PPP1R8, CEP57L1, KMT2A, PRPF4, HIF1AN, MCRIP1, STAG2, CIP2A, YWHAH, SSH2, CASP8AP2, KDM1B, CHIC2, VPS39, TMEM242, CLRN3, KCNJ14, WASF1,
RHBDD1, MPRIP, MOB1B, PRKX, MAGOH, EXOSC2, PISD, TAF6, WDR33, PHKA2, PPM1L, CPNE2, NKRF, SMAGP, FAM124B, CDAN1, TOP2B, ZNF135, CCNQ, SRSF4, CGGBP1, TRIM65, SETD4, NELFB, UBTD2,
DNAJC8, SZT2, STAU1, PANX1, DPH7, IP6K2, VPS8, TMCC1, GDI1, POGK, SART1, UPF3A, CEP57, CPSF7, DCPH1, FKBP1B, CCM2, ERMAP, ZNF148, UBE3D, CMTM6, MARCKSL1

Set: NCIH1395
